Gene list: OVCAR5
Species: Homo sapiens
Database: Enrichr library NCI-60 Cancer Cell Lines
Set type: genes highly expressed in a cancer cell line relative to other lines
Resource: http://biogps.org/downloads/

Genes (180):
ACTL6A, ADORA2B, ADRB2, AFDN, AGAP1, ALDH1A3, ALG12, APOL6, ARAP2, ARHGAP26, ARL14, AZIN1, B3GNT3, B4GALT5, BAIAP3, BCL2L1, BRD1, CAB39, CALB1, CALM1, CAPN1, CCDC85C, CD46, CD6, CDC25C,
CDC42EP2, CDH1, CDS1, CEACAM5, CEACAM6, CEP192, CHST4, CLIC5, CLIP4, CMTM6, CNKSR1, CNOT6, CPLANE2, CRKL, CST6, CTNND1, DCBLD2, DCUN1D1, DGCR2, DHRS9, DIAPH1, DLG1, DOCK9, DTX4, DUSP14,
ECT2, EFNA5, EGFR, EHD1, EMP1, EPS8L1, ERBB2, ERLIN2, EVPL, EXPH5, EZR, FAF2, FAM111A, FAM3C, FBXW10B, FLNB, FUT4, GALNT3, GCA, GSPT1, GULP1, HMMR, HNRNPH1, HS3ST1, HSP90AA1,
HYAL1, HYAL2, INF2, INSIG2, IRS1, ITGA6, ITGB4, ITPRID2, JPT2, KAT6A, KIAA0040, KRT20, KRT23, KRT4, LASP1, LCN2, LDLR, LMAN2L, LOC100287927, LSR, MALL, MEAK7, MET, MILR1, MINDY2,
MPRIP, MST1R, MUC4, MUC5AC, MYL12B, MYO5C, NCOA2, NDC80, NF1, NFE2L3, NPEPPS, OSBPL3, OVOL1, PAK2, PCDH1, PDE9A, PEG10, PES1, PHACTR2, PKP4, PLAAT4, PLAC8, PLAT, PLEC, POLM,
POLR1F, PPL, PRKAB1, PSCA, PTTG1IP, RAB11FIP1, RALBP1, RASA1, RASSF7, RPH3AL, SAV1, SCEL, SCNN1A, SEC62, SENP2, SF3A1, SH2D3A, SKAP2, SLC16A5, SLC20A2, SLCO1B3, SLCO3A1, SMC4, SPATS2L, SPOCK2,
SPTLC2, SQLE, ST14, ST6GALNAC5, STS, SUN1, TACSTD2, TCF20, TCF7L2, TGFA, TGFBR2, TGM2, THEM6, TMC5, TNFAIP2, TNFRSF21, TNK2, TOB2, TOP2A, TRAIP, TRIM25, TTC9, TUG1, VGLL1, WFDC2,
WIPF2, WWC1, XDH, YY1, ZBED4
